Organism: Homo sapiens
Source: Harmonizome dataset GO Biological Process Annotations 2023
Set type: biological process
Association: gene-biological process associations from curated gene annotations
Measurement: association by literature curation

Genes (34):
COG1, COG2, COG3, COG4, COG5, COG6, COG7, COG8, COPA, COPB1, COPB2, COPE, COPG1, COPG2, COPZ1, COPZ2, GABARAPL2, GOLGA5, GOSR1, GOSR2, NAPA, NAPG, NSF, RAB33B, RAB43,
RAB6A, RAB6B, RAB6C, RAB6D, TRAPPC10, TRAPPC3, TRAPPC3L, VTI1A, VTI1B

Gene set: intra-Golgi vesicle-mediated transport
The directed movement of substances within the Golgi, mediated by small transport vesicles. These either fuse with the cis-Golgi or with each other to form the membrane stacks known as the cis-Golgi reticulum (network). (Gene Ontology, GO_0006891)
Link: http://amigo.geneontology.org/amigo/term/GO_0006891
